C3 vertebral cartilage condensation
Mus musculus, Alliance of Genome Resources curated wild-type expression

Identifier: EMAPA:19337
Parent terms: is a cervical vertebral cartilage condensation
Aspect: anatomical structure

Genes expressed here (10):
- Bmper (BMP-binding endothelial regulator): (TS20, immunohistochemistry) PMID:20807528
- Chrd (chordin): (TS20, immunohistochemistry) PMID:20807528
- Hoxa4 (homeobox A4): (TS20, RNA in situ) PMID:2576400; (TS20, RNA in situ) PMID:2576648
- Hoxa5 (homeobox A5): (TS19, RNA in situ) PMID:8625838; (TS20, RNA in situ) PMID:2575552; 2 more
- Hoxb3 (homeobox B3): (TS19, RNA in situ) PMID:8625838
- Hoxb4 (homeobox B4): (TS19, RNA in situ) PMID:8625838
- Hoxb5 (homeobox B5): (TS19, RNA in situ) PMID:8625838
- Hoxd4 (homeobox D4): (TS20, RNA in situ) PMID:2898782; (TS19, RNA in situ) PMID:8625838
- Pax1 (paired box 1): (TS20, RNA in situ) PMID:8625838
- Scube2 (signal peptide, CUB domain, EGF-like 2): (TS20, RNA in situ) PMID:21822616
